Set: neuropsychological tests
Species: Homo sapiens
Database: Harmonizome dataset GAD Gene-Disease Associations
Description: Tests designed to assess neurological function associated with certain behaviors. They are used in diagnosing brain dysfunction or damage and central nervous system disorders or injury. (Experimental Factor Ontology, EFO_0003926)
Set type: disease
Association: gene-disease associations curated from genetic association studies
Measurement: genetic association by data aggregation from genome-wide association and other genetic association studies

Genes (26):
- CDK15 (cyclin dependent kinase 15)
- CTDSPL (CTD small phosphatase like)
- DLGAP1 (DLG associated protein 1)
- ECPAS (Ecm29 proteasome adaptor and scaffold)
- EXOC4 (exocyst complex component 4)
- FGF14 (fibroblast growth factor 14)
- HIVEP3 (HIVEP zinc finger 3)
- LRRK1 (leucine rich repeat kinase 1)
- NCAPD3 (non-SMC condensin II complex subunit D3)
- OSCP1 (organic solute carrier partner 1)
- PCNT (pericentrin)
- PIGL (phosphatidylinositol glycan anchor biosynthesis class L)
- PLCL2 (phospholipase C like 2)
- PPM1E (protein phosphatase, Mg2+/Mn2+ dependent 1E)
- PPP1R9A (protein phosphatase 1 regulatory subunit 9A)
- PPP2R2B (protein phosphatase 2 regulatory subunit Bbeta)
- RUNX1T1 (RUNX1 partner transcriptional co-repressor 1)
- SORL1 (sortilin related receptor 1)
- ST8SIA6 (ST8 alpha-N-acetyl-neuraminide alpha-2,8-sialyltransferase 6)
- TARBP1 (tRNA guanosine 2 -O-methyltransferase TARBP1)
- TENM4 (teneurin transmembrane protein 4)
- THSD7B (thrombospondin type 1 domain containing 7B)
- TMEM132D (transmembrane protein 132D)
- UBE2E2 (ubiquitin conjugating enzyme E2 E2)
- WWP2 (WW domain containing E3 ubiquitin protein ligase 2)
- ZCCHC2 (zinc finger CCHC-type containing 2)
